Transcription factor: Dmel\CG6654 (uncharacterized protein)
Species: Drosophila melanogaster
Database: TFLink, small- and large-scale evidence

Targets (109):
AcCoAS, Apc, Argk1, Camta, CBP, CG10903, CG11382, CG13016, CG13018, CG13502, CG13502-RA, CG14135, CG15025, CG15279, CG1607, CG17544, CG17597, CG31798, CG31886, CG32061, CG32717-RA, CG34001, CG34001-RA, CG34005, CG34005-RA,
CG34005-RB, CG42389-RG, CG42535, CG42535-RA, CG42536, CG42536-RA, CG4286, CG43293, CG5196, CG5386, CG5611, CG5757, CG5767, CG6094, CG6301, CG7120, CG8079, CG8675, CG8861, CHMP2B, D19B, Dic1, did, Dolk, Drice,
eEF1gamma, eIF2Bbeta, Eip63E, Elp2, Elp6, Esyt2, Gem3, Git, Gmppa, hay, HmgZ, HP1D3csd, Hsp27, ics, ImpE3, klar, lectin-28C, lilli, Lon, mor, mRpL32, mRpL41, Msp300, mtgo, Mtl,
Myo31DF, nrv3, PAN3, Phf7, PIG-F, Pldn, Polr2F, Pu, qless, Rme-8, Rme-8-RA, Rnb, Rtnl1, Rtnl1-RD, ScpX, sdt, sdt-RB, Sema1b, shps, so, sp3, spg, Task6, Tb, Tcs5,
Tektin-C, tmod, tmod-RA, tmod-RC, Tpi, Trc8, Ufd1, Ugalt, veil
